Gene list: sublayer 6b of OCx
Species: Mus musculus
Database: Enrichr library Allen Brain Atlas
Set type: genes expressed above or below the brain average in a brain structure
Resource: http://www.brain-map.org/

Up-regulated or higher (301):
Sirpa, Cap1, Cyfip2, Hoxa5, Chmp4c, Hrh1, Slc25a47, Fgf1, Igfbp4, B3galt2, Osbpl3, Satb1, Il1f10, Raph1, Scg3, Pim3, Ppm1m, Wnt9a, Gnl2, Bmp3, Erf, Stk35, Atp1a1, Mall, Prkag2,
Nptx2, Efhd2, Psd3, Nr3c1, Abcb6, Ephb6, Or13a1, Zbtb17, Sema3e, Hmgcr, Gpd2, Nr3c2, Ly6e, Midn, Fbln2, ZNF226, Erg, Helb, Atp9b, Sgtb, Ptgs1, Mtpn, Oxct1, Cyb561, Usp36,
Smap1, Trib1, Abtb1, Mphosph6, Srp68, Galnt9, Myl6, Sfrp5, Prkcb, Ptges3l, Pold3, Slc35b3, Hsd17b12, Klf4, Tatdn2, Il17ra, Egfl7, Pdlim1, Arpc4, Dusp6, Myl4, Usp2, Sema3g, Rell1, Limch1,
Dolpp1, Tlcd3b, Fem1b, Slc8a1, Spire1, Fbxl16, Slfn5, Kcnip3, Sun1, Gng12, Tanc2, Nme4, E2f8, Nptx1, Lsm6, H1f6, Grm3, Zfyve1, Sdk2, Lemd2, Vps13a, Pitx3, Satb2, Nr4a3, Sphk2,
Nudt4, Zbtb16, Slc31a2, Klf9, Ndst1, Mmp17, Tbc1d24, Or9q1, Cd34, Cd79b, Soat2, Atp2a2, Gadd45a, Adamts9, Hkdc1, Trim59, Tle1, Il18r1, Sox8, Grk3, Stx1b, Snrnp25, Dhh, Rab11fip4, Spib,
Mical2, Arhgap26, Cnot3, Bmf, Dnai2, Polr3gl, Col6a1, Ppm1l, Hoxc10, Pcdhb4, KIAA1107, Thbs4, Fndc4, Brd9, E2f1, Nfix, Adgra1, Myo5a, Cyrib, Itgav, Arc, Zmiz2, Rnf111, Pamr1, Arhgef3,
Il17a, C9ORF16, Atrx, Gpi1, Sh3bp5l, Ptbp1, Lratd2, Clk3, Dync2i1, Rock2, Dennd5b, Fos, Col5a1, Arfip2, Pop4, Nop53, Apbb1ip, Gipc1, Ncald, Rnf24, Slc60a1, Chrm3, Slc14a2, C17ORF89, Bmal1,
Ppm1b, Mgrn1, Hdhd5, Klc1, Cacnb4, Tle4, Dusp3, Blnk, Osbpl10, Tbr1, Fhip1b, KIAA1462, Clip2, Cryzl1, Cacnb1, Or2ag1, Cdkn1a, Stx1a, Igsf9b, Flrt1, Meis3, Clstn2, Pex11a, Dkk1, Gnl1,
Pomgnt1, Nemp1, Slc6a16, Sstr4, Pdzd11, Zranb3, Myh4, Pip5k1a, Adamts4, Pde3b, Cdh12, Arcn1, Pqbp1, Cpxcr1, Atf5, Khdrbs3, Sytl2, Tdrd1, Mapk10, Septin9, Krt80, Rab5b, Ticam2, Pip5k1c, Rab26,
Faf2, Ppt1, Zfp507, Pak5, Pcdha12, Lpcat4, Rxrg, Doc2a, Ccn2, Cnot7, Hdlbp, Trhde, Dlgap4, Nr0b1, Arid3b, Cdipt, Mrps34, Xab2, Pde1a, Per1, Arl1, Khdrbs2, Asap1, Phf21b, Atp8b2,
Npas4, Ak2, Fbxl5, Igsf21, Rock1, Bax, Trak2, Ggn, Pou5f2, Ccn1, Lrrc19, Rab1a, Chrd, Cdh11, Mrpl48, Ndfip2, Tnrc6b, Mef2d, Ctdspl2, Serinc2, Arhgap25, Papola, Top2b, Hs3st2, Mta2,
Gale, Stx11, Gdf7, Cenpb, Wipf2, Prickle1, Ndufc2, Ndufb7, Actg2, Vps13b, Rbm18, Mgam, Map3k5, Pip4k2a, Dkk3, Rprm, Slc4a10, Ints7, Cpt1c, Nr4a1, Gpr161, Ppid, Hdgf, Vipr1, Ier5,
Or14j1

Down-regulated or lower (300):
Has1, Asf1b, Retsat, C16ORF54, Catsper3, Lhfpl3, Krtcap2, Fmnl3, TNFRSF10A, Rfxank, Vat1l, Mylk, Slc25a24, Dmbt1, Lhx5, Fcrl5, Tfpi, Cdh17, Fundc1, Agmo, Abcg2, B3gnt8, Aqp4, Pdgfrl, Elof1,
Tmub1, Rbp1, Alkbh3, Cd44, Tas2r138, Adam28, Asb15, Gimap4, Ppcs, Slc4a2, Slc15a3, Glp1r, Ttn, Timp3, Usp18, Slc6a12, Itga10, Glo1, Kctd9, Ebf3, Ahsg, Igf2, Avil, Pigf, Gtf3c5,
NAT6, Ltbp3, Pou4f1, Hcn3, Gtf2a2, Ddb2, Ppih, Adam32, Acaa2, Sparc, Atp11a, Slc22a2, Rec8, Mrgprx3-ps, APOBEC3B, Plcb3, Tmc4, Jmjd8, Tgfbr2, Galnt1, Peg10, Fastkd2, Snx20, Btbd16, Nr2f2,
Ankfn1, Rab44, Serpinh1, Cyp2e1, Lamb2, Amdhd2, Tlr7, Entpd2, Ptch1, Tbxas1, Nrg4, Mip, Tmem171, Brs3, Ttc9c, Gkap1, Tmpo, Tmprss11a, Hmgcs2, SULT1C3, Upk1b, Arhgef40, Bbox1, Ghr, Magel2,
Rasa4, Ephx3, Bicc1, Kctd21, Pou2af3, Pebp4, Polk, Glra3, Gtse1, Xkr8, Tmem176a, Apool, Nanog, Rpp21, Panx3, C19ORF24, Ebpl, Cd96, P2rx6, Cubn, Tapbp, C22ORF23, Isyna1, Adcy10, Elmo3,
Plch1, Bche, Fign, Grb10, Foxa1, Dnajc1, Dcdc5, C6ORF165, Tnk1, Als2, Zfp879, Myo3b, Myc, Vpreb3, Pag1, Angpt1, Gfus, C17ORF74, Ece2, Tpcn2, Necab2, Lyz1, Itih3, Samhd1, Srebf1,
Birc5, Mmel1, Slc16a10, Tcn2, Pappa2, Col6a6, Mospd1, Notch4, Adamts12, Cdc42ep5, Card9, Dlk1, Ifit1, Cd5l, Tmem117, Pudp, Dsp, Idh2, Igsf10, Mycbpap, Ret, Plcb2, Isoc1, Jkamp, Mvk,
Snx22, Hopx, Glra1, Tnn, Cd151, Vegfd, Efemp1, Lyzl4, Gemin4, Masp2, Grhl2, Slc41a3, CSHL1, Nalcn, Atoh1, Patz1, Ppm1n, Pfn4, Akr1d1, Tmem106c, P2ry10, C12ORF71, Atp11c, Tmem168, Cnpy1,
Klhl25, Aif1l, Zfp521, Kcng2, Slc22a6, Plk3, Zbtb49, Unc5cl, Col11a1, Hmga1, Capsl, Tmem186, Sned1, Hpcal1, Gjb5, Rtkn2, Sox13, Scpep1, Tmem207, Ublcp1, Parva, Sdc2, Amy2b, Lrrc27, Ccdc78,
Steap1, Rreb1, Fgl1, Dck, Stab1, Ccne2, Sync, LGALS9B, Cpt1a, Slc22a13, Skap1, Lgals8, Cd69, Lama1, Gpld1, Cib4, Spp1, Sgpp1, Enox2, Nat1, Comtd1, Eci1, Angptl4, Phox2a, Pik3ap1, Col9a1,
Adhfe1, Trarg1, Drc10, Creb3l1, Serping1, Rhbdf2, TAS2R60, Bmx, Edem1, Clec10a, Isl1, Arpc2, Ift52, Syce3, Rnase6, Zfp518a, Ankrd2, Hnf4g, Sema3d, Ccl11, Lrch1, Gstm2, Gprin2, Slbp, Gpc3,
Pts, Ppp1r27, Ifi204, Fcf1, Sfrp2, Insl5, Prmt6, Gc, Slc17a6, Chrm5, Ngb, Plbd1, Gal, Slc39a12, Palb2, Colec12, Art4, Sh2d1b1, N4bp2, C9ORF64, Dtna, Mmp9, Hsd17b2, Avpr2
